Relations of Homo sapiens PLAA in curated interaction databases, through Pathway Commons

PLAA interacts with ACE2 (BioGRID) [PMID 36057605]; ADCY8 (BioGRID) [PMID 33961781]; AKR7A2 (BioGRID) [PMID 35831314]; AR (BioGRID) [PMID 35785414]; ASPSCR1 (IntAct) [PMID 18775313]; ATF2 (BIND) [PMID 15546613]; B3GALT4 (BioGRID) [PMID 33961781]; BASP1 (BioGRID) [PMID 26344197]; BRCA1 (BioGRID) [PMID 34591612]; BTNL9 (BioGRID) [PMID 33961781]; C3orf18 (BioGRID) [PMID 33961781]; CA14 (BioGRID) [PMID 26186194]; CAV1 (BioGRID) [PMID 22484374]; CBL (BioGRID) [PMID 36470425]; CD70 (IntAct/BioGRID) [PMID 28514442, 33961781]; CD79B (IntAct/BioGRID) [PMID 28514442, 33961781]; CFTR (IntAct) [PMID 36012204]; CSE1L (BioGRID) [PMID 26344197]; CTH (BioGRID) [PMID 35831314]; CYB5B (BioGRID) [PMID 33961781]; DDIT4L (IntAct) [PMID 32296183]; DISC1 (IntAct) [PMID 31413325]; E2F1 (BIND) [PMID 11799067]; E2F4 (BIND) [PMID 11799067, 15525513, 15782160]; EFNA4 (BioGRID) [PMID 33961781].
PLAA interacts with EGFR (BioGRID) [PMID 23956138]; EGLN3 (BioGRID) [PMID 26972000]; EMC9 (BioGRID) [PMID 35271311]; EPHA1 (BioGRID) [PMID 33961781]; FAF1 (IntAct) [PMID 18775313]; FAF2 (IntAct) [PMID 18775313]; FAM174A (BioGRID) [PMID 33961781]; FBXO32 (BioGRID) [PMID 33462405]; FDPS (BioGRID) [PMID 26344197]; FIS1 (BioGRID) [PMID 33961781]; FZR1 (BioGRID) [PMID 33306668]; GPR17 (BioGRID) [PMID 33961781]; GPR45 (BioGRID) [PMID 33961781]; GYPA (BioGRID) [PMID 33961781]; H2AP (BioGRID) [PMID 33961781]; HCST (BioGRID) [PMID 33961781]; HDAC6 (IntAct/BioGRID/HPRD) [PMID 11689694, 23703321, 23752268, 26496610, 33961781]; HK1 (BioGRID) [PMID 22863883]; HNF4A (BIND) [PMID 14988562]; HSPA1A (BioGRID) [PMID 32687490]; HSPA1B (BioGRID) [PMID 32687490]; HSPA7 (BioGRID) [PMID 32687490]; HSPA8 (BioGRID) [PMID 32687490]; JUN (BIND) [PMID 15546613]; KIF14 (BioGRID) [PMID 31586073].
PLAA interacts with KPNA4 (IntAct/BioGRID) [PMID 25416956]; LAMP1 (IntAct/BioGRID) [PMID 28514442, 33961781]; LMBR1L (BioGRID) [PMID 31073040]; LYPD3 (IntAct/BioGRID) [PMID 26186194, 28514442, 33961781]; MECP2 (BIND) [PMID 14633992]; MILR1 (IntAct/BioGRID) [PMID 28514442, 33961781]; MYC (BioGRID) [PMID 29467282]; NCAPH (BioGRID) [PMID 35271311]; NCOR1 (BIND) [PMID 15729358]; NCOR2 (BIND) [PMID 15729358]; NSFL1C (BioGRID) [PMID 22863883, 35552390]; NT5E (BioGRID) [PMID 26186194]; NTAN1 (BioGRID) [PMID 35831314]; NTRK1 (BioGRID) [PMID 25921289]; OPALIN (BioGRID) [PMID 33961781]; OR2G6 (BioGRID) [PMID 33961781]; PAK2 (BioGRID) [PMID 26344197]; PARP6 (BioGRID) [PMID 22863883]; PCNA (BioGRID) [PMID 22863883]; PDIA3 (BioGRID) [PMID 22484374]; PHB1 (BioGRID) [PMID 27025967]; PIAS2 (BIND) [PMID 15580267]; PLA2G1B (HPRD) [PMID 2052621]; POLR2A (BIND) [PMID 15899964]; PRKN (BioGRID) [PMID 35256949, 35509820].
PLAA interacts with RBL2 (BIND) [PMID 15525513]; RMC1 (IntAct/BioGRID) [PMID 33144569]; RNF169 (IntAct) [PMID 21252943]; RNF2 (BioGRID) [PMID 24457600]; SCN2B (BioGRID) [PMID 26186194, 33961781]; SEMA4C (BioGRID) [PMID 33961781]; SF1 (BioGRID) [PMID 26344197]; SIGLEC12 (IntAct/BioGRID) [PMID 28514442, 33961781]; SRPRB (IntAct/BioGRID) [PMID 26186194, 28514442, 33961781]; ST6GAL1 (BioGRID) [PMID 33961781]; TAF1 (BIND) [PMID 15899964]; TES (BioGRID) [PMID 28378594]; TEX29 (BioGRID) [PMID 26186194]; TGFBR2 (BioGRID) [PMID 28443643]; TIPARP (BioGRID) [PMID 35439318]; TP53 (BioGRID) [PMID 32807901]; TPST2 (BioGRID) [PMID 33961781]; TRIM67 (BioGRID) [PMID 36215168]; TUBB2A (BioGRID) [PMID 22863883]; TUFM (BioGRID) [PMID 22863883]; TWF2 (BioGRID) [PMID 22863883]; UBC (IntAct/BioGRID) [PMID 18775313, 19423704, 27753622]; UBQLN2 (BioGRID) [PMID 33277362]; UBXN1 (IntAct/BioGRID) [PMID 18775313, 22863883, 25416956, 32296183]; UBXN6 (IntAct/BioGRID) [PMID 18775313, 27753622].
PLAA interacts with UBXN7 (IntAct) [PMID 18775313]; UNK (BioGRID) [PMID 25737280]; VCP (IntAct/BioGRID) [PMID 18775313, 19887378, 25416956, 27753622, 29599191, 32296183 and 2 more]; XPNPEP1 (BioGRID) [PMID 26344197]; XXYLT1 (BioGRID) [PMID 33961781]; YOD1 (BioGRID) [PMID 27753622].
PLAA is in a complex with VCP (IntAct) [PMID 14681455, 19887378, 28819009, 36825201].